HSF1 (stress-responsive transcription factor HSF1)
Saccharomyces cerevisiae, UniBind robust binding sites

Method: ChIP-seq peaks with a well-placed motif match, within 500 bases of a transcription start site

Genes with a site, most supported first (568):
RPN4, SSA4, UBI4, SSA2, APA1, HSP42, KAR2, TAD2, CPR6, YLR217W, HSC82, HOR7, APJ1, MTQ1, YDJ1, LST8, SIS1, IRA2, STI1, MBF1, ROX3, UTP20, YNCB0006W, OLA1, TEF2,
SEC31, YDL196W, ASF2, HSP78, YFL015W-A, MDJ1, ARO8, YNCG0004W, YGK1, YGL102C, SOE1, RTS3, YGR161W-C, SSC1, TAH11, TMA10, YMR122C, NCW1, HSP82, SSE1, CUR1, EFB1, SSA1, YNCB0002W, YNCB0011C,
REB1, ORC2, TIP1, SSE2, PGK1, HSP30, YCR022C, YNCC0014W, RCR2, ATG31, YNCD0007C, YDR034C-A, CPP3, YNCD0009W, TGL2, YNCD0012W, YNCD0011W, GRX3, YNCD0014C, INO2, AHA1, AMD2, SUP2, YDR278C, YNCD0021C,
FCF1, YDR340W, YNCD0024C, SEM1, YNCD0026W, YNCD0028W, YIL102C, YNCI0002W, SNR53, YNCE0004C, YNCE0012W, YNCE0013W, YER097W, UBP9, YNCE0018W, BUR6, YNCE0028C, YNCF0005C, AIP5, YNCF0008C, YNCG0005W, YNCG0011W, RPN14, YNCG0023C, SNR48,
YNCG0033W, YNCG0040C, TDH3, YGR210C, ZPR1, TOS2, snR7-L, snR7-S, ERV29, YHL041W, SHU1, STE20, FSH1, KSP1, GRE3, LIN1, RPS14B, RPA34, SNR190, ROQ1, ASF1, YNCJ0008W, MHP1, YNCJ0013C, YNCJ0014C,
YJL028W, VPS53, EMT5, RSF2, YJR128W, BAT2, PGM1, YNCK0007W, AIM29, YNCK0021W, PER33, HSP60, GSP1, YLR294C, ACO1, YNCL0040W, TRR4, KAP95, YLR364C-A, DIF1, YLR437C-A, CAR2, TUB3, TSL1, YML100W-A,
CUE4, SUP5, ASI1, YNCM0027W, FAA4, YNL285W, SUF6, HCH1, YGP1, SOL1, SPE2, SNR81, RPS15, SGT2, YNCO0012C, YNCO0013C, YNCO0016W, YOR203W, DED1, MCH5, DAP1, SVL3, YPR014C, YPR015C, YPR064W,
ROX1, YNCP0018C, PIN3, YNCP0022W, CYS3, YNCA0006C, ILS1, AAR2, SNR56, YBL055C, PDR3, LDB7, YNCB0007W, FES1, HSL7, YBR134W, CKS1, TBS1, APD1, YBR209W, YNCB0017C, ERV15, YNCB0018W, YCL012C, SUF2,
ADP1, YCR025C, RHB1, YNCC0010C, TVS1, BUD31, SUP61, RPL41A, AIT1, PCL2, RPS29B, GRX6, YDL011C, YNCD0005C, RPT2, YNCD0006W, YDR010C, SNQ2, YDR034C-C, YDR034C-D, YNCD0008W, PAA1, IPT1, SLU7, YNCD0013C,
ATC1, YDR230W, COX20, YDR246W-A, YDR261W-A, YDR261W-B, YNCD0019C, YDR262W, YNCD0020W, PFU1, PMT7, YNCD0022C, GIC2, PIB1, YNCD0023C, YPS7, EMT1, CNL1, GGA1, ATO3, HPT1, HKR1, APT2, YDR442W, YDR445C,
YNCD0029C, RPS17B, ADA2, RPL37B, PLM2, GNP1, SUC2, YIL163C, AIM20, RPL40A, MLP2, CSM2, SIM1, PRM5, SGA1, YIL100C-A, YIL100W, XBP1, PRK1, YNCI0003C, YNCI0004W, RPS24B, SSM4, YNCI0007C, YKE4,
YIL014C-A, MNT3, YNCI0009W, PAN1, EGH1, YNCI0011W, YIR020C, YIR020W-A, DAL7, YEL053W-A, RPL12A, UTR2, IMT4, SNU13, PMP2, YNCE0008C, YNCE0009C, YNCE0010W, ISD11, YNCE0014W, RPL34A, HMF1, YNCE0016C, SRG1, SER3,
SPI1, GCG1, PAB1, SLO1, YER181C, YNCE0029C, ACT1, MOB2, HAC1, YFL032W, RIM15, EPL1, MIC19, DCV1, SUP11, HIS2, YNCF0011C, PTR3, SUP6, RUF23, RPL2A, YFR035C, CDC26, YNCF0014C, OSW7,
SAP155, HXK1, YNCG0002C, YGL188C, YGL188C-A, YGL177W, MPT5, YNCG0009C, SNR39, MNP1, YGL069C, ERV14, YNCG0016C, TYW3, YNCG0017W, SUP54, YNCG0020C, BRP1, MSP1, YNCG0022W, YGR035C, YGR035W-A, YNCG0025C, YGR051C, YNCG0029C,
YNCG0028W, YGR107W, YGR109W-A, YGR109W-B, YNCG0030C, YNCG0032W, LSB1, BTN2, SUF4, PTI1, YNCG0037W, YGR164W, MRPS35, YNCG0038C, YNCG0039W, BUB1, YNCG0041W, YNCG0042C, SNG1, YPP1, YNCG0043C, MGA1, YHL008C, TIM10, YNCH0003C,
YHR007C-A, MIP6, YNCH0005W, SLT2, GIC1, YHR125W, YNCH0010C, SPL2, ARO9, MPC2, PFS1, YNCH0016C, RPS4B, MNL1, IMD2, ACO2, YNCJ0001C, JJJ2, YNCJ0002C, YNCJ0005C, YNCJ0006W, YJL047C-A, UBX6, SNR60, SUP7,
YNCJ0012W, YNCJ0011W, CAL4, RAD7, SUF23, YJR056C, SUP4, RPS5, CBT1, STE6, TRT2, MNN4, PIR1, KTI12, CWP1, TEF4, SNR38, YNCK0010W, YKL068W-A, TMA19, SNR69, AIM26, YNCK0014W, MRT4, UFD4,
YNCK0016W, BCH2, YNCK0017W, YKR040C, UTH1, YLL044W, HSP104, COX19, YEH1, COX17, PSR1, TEN1, YNCL0002C, ADE16, MLH2, YNCL0004C, YLR108C, AHP1, RNH203, YNCL0009C, ADY4, YNCL0032C, RCK2, YLR264C-A, YNCL0038W,
RPL38, SNR55, SNR61, YLR334C, NUP2, YNCL0044W, YLR339C, RPL26A, YLR366W, RPS22B, YNCL0051C, ERO1, COG8, YNCM0004C, YNCM0007C, YNCM0009C, YMR013W-A, SNR72, snR73, SNR74, SNR75, SNR76, MSS1, YNCM0018C, EIS1,
YMR031W-A, HOF1, ARA2, ARG80, YNCM0019W, YNCM0021C, AAC1, YMR057C, FET3, YNCM0023C, YMR082C, YNCM0024W, YKU80, YNCM0025C, YMR158C-A, EMT4, HLJ1, DML1, SKY1, GUA1, GPI12, YKU70, SUP8, SCW10, FKS3,
YMR306C-A, GAS1, ZWF1, YNL234W, YNL235C, SNR19, PPN2, YNCN0007W, NCE103, YNCN0010C, BCL1, YNCN0012C, YNL017C, YNCN0015W, SUF10, HRP1, ADH1, YNCO0004C, OPI10, YOL019W-A, SUP3, HSP10, TMC1, YOR053W, PIN2,
RGS2, LEU9, YNCO0019W, YNCO0021C, HRK1, YOR292C, RPS10A, YOR314W-A, SFG1, YOR318C, YOR342C, YOR343C, VTS1, ALD4, YNCP0001C, ATG41, PRP46, ATG5, RPL33A, SNR17B, IDI1, PEX25, IMT2, HTC1, YPL068C,
VPS16, ELC1, YPL025C, AEP3, YNCP0008C, YNCP0009W, NOT5, SUP16, TKL1, YPR074W-A, NVJ2, YPR092W, SNR51, SNR70, YNCP0017C, CTR1, YNCP0020W, SNR45
